Gene group: Interleukin 6 type cytokine family
Species: Homo sapiens
Database: HGNC gene groups
Description: References: PMID:12773095.
Identifier: HGNC group 1264

Members (8):
- CLCF1 (cardiotrophin like cytokine factor 1)
- CNTF (ciliary neurotrophic factor)
- CTF1 (cardiotrophin 1)
- CTF2P (cardiotrophin 2, pseudogene)
- IL11 (interleukin 11)
- IL6 (interleukin 6)
- LIF (LIF interleukin 6 family cytokine)
- OSM (oncostatin M)
